# endoplasmic reticulum tubular network organization

Organism: Mus musculus
Source: Gene Ontology annotations
Aspect: biological process
Evidence codes: IBA biological aspect of ancestor; IEA electronic annotation; IMP mutant phenotype; ISO sequence orthology; ISS sequence or structural similarity

A process that is carried out at the cellular level which results in the assembly, arrangement of constituent parts, or disassembly of the endoplasmic reticulum (ER) tubular network. The ER tubular network is the ER part that that has membranes with high curvature in cross-section.

Genes annotated directly (14):
- Rab18 (RAB18, member RAS oncogene family): involved in, IEA; ISO
- Tmem170 (transmembrane protein 170): involved in, ISS; IBA; IEA; ISO
- Rtn3 (reticulon 3): involved in, IEA; ISO
- Rtn4 (reticulon 4): involved in, ISS; IEA; ISO
- Reep1 (receptor accessory protein 1): involved in, ISS; IBA; ISO
- Dmtn (dematin actin binding protein): involved in, IMP PMID:23060452
- Reep3 (receptor accessory protein 3): involved in, IBA
- Rab10 (RAB10, member RAS oncogene family): involved in, ISS; IEA; ISO
- Tmem33 (transmembrane protein 33): involved in, IBA
- Reep2 (receptor accessory protein 2): involved in, ISS; IBA; IEA; ISO
- Reep4 (receptor accessory protein 4): involved in, IBA
- Lnpk (lunapark, ER junction formation factor): involved in, IEA; IBA
- Use1 (unconventional SNARE in the ER 1 homolog (S. cerevisiae)): acts upstream of or within, IMP (occurs in fibroblast) PMID:19188447
- Retreg3 (reticulophagy regulator family member 3): involved in, ISS; IEA; ISO

Further genes annotated to more specific terms (7):
Arl6ip1, Atl1, Atl2, Atl3, Rtn1, Rtn2, Zfyve27

Identifier: GO:0071786
Synonyms: endoplasmic reticulum tubular network organisation; ER tubular network organisation; ER tubular network organization
Parent terms: is a endoplasmic reticulum organization
Child terms with annotated genes: endoplasmic reticulum tubular network formation (6); endoplasmic reticulum tubular network maintenance (1); endoplasmic reticulum tubular network membrane organization (8)
